Organism: Mus musculus
Source: miEAA, GO Annotations indirect mature

microRNAs (1):
- mmu-miR-24-3p

microRNA set: corticotropin-releasing hormone binding (GO:0051424)
